Disease: diastolic heart failure
Species: Mus musculus
Database: Alliance of Genome Resources disease annotations
Description: Heart failure caused by abnormal myocardial relaxation during DIASTOLE leading to defective cardiac filling.
Identifier: DOID:9775
Synonyms: Diastolic Heart Failures
Parent terms: is a congestive heart failure
Evidence codes: IEA electronic annotation

Associated genes (2):
- Ace (angiotensin I converting enzyme): implicated via orthology, IEA based on ACE (Hsa); IEA based on Ace (Rno)
- Lepr (leptin receptor): implicated via orthology, IEA based on Lepr (Rno)
